Relations of Homo sapiens MFSD14A in curated interaction databases, through Pathway Commons

MFSD14A interacts with ELAVL1 (BioGRID) [PMID 19322201]; HTR2C (IntAct/BioGRID) [PMID 28298427]; KIF14 (BioGRID) [PMID 31586073]; TNIP2 (BioGRID) [PMID 27609421].